# NR2E1 (nuclear receptor subfamily 2 group E member 1)

Organism: Homo sapiens
Source: ChEA3 tissue library, hematopoietic
Content: genes co-expressed with the factor in samples of this tissue

Co-expressed genes (300):
RP11-158N24.1, RP11-440D17.1, CYP2C61P, RP11-72M10.7, CTA-221G9.10, RP11-377H23.1, AC152010.1, LL22NC03-23C6.15, OR5M3, RP11-147B8.2, OR10Q2P, RP11-72I18.1, OTX2P1, RP11-172C16.5, BNIP3P3, RPS21P8, OR1AC1P, MTHFD2P3, SSX19P, RP11-61D1.2, RP11-347H15.1, RP5-1128N12.2, RP1-321E8.5, OR5B2, RPS26P45,
RP4-800O15.3, SMARCE1P1, OR4A47, CT47A7, RP11-815D16.1, RP1-191J18.65, ABCA12, RP11-72J9.1, MTCO3P15, UBTFL5, RP11-575M4.1, RP11-267C16.2, IGDCC4, RP5-892F13.2, BOD1P1, SERPINA4, IRF2BP1, OR52A4P, RP11-383G10.1, RP11-1007J8.1, KRT18P20, RP1-130L23.1, ELL2, DCAF10, WBP1LP3,
OR7G1, RGS21, KRT16P6, CTD-2146O16.1, IFNA2, RP11-547L9.1, OC90, VN1R67P, GAPDHP48, RP11-427P5.2, RP11-393N21.1, MYH14, RABEPKP1, POLR2M, ST13P13, CTC-327F10.1, MTND4P7, MARVELD2, FAM221A, OR6E1P, IGLV10-67, CLIC4P3, RP11-400G3.3, CARS1P2, RP11-586E1.1,
MRPL15P1, AC018442.1, MAGEB10, PDE1C, C19orf18, RP11-681L4.2, RP11-321E2.9, RP11-160H12.3, CIDEA, MYMK, RP11-791G16.2, RP11-321E2.7, RP11-12A20.7, RP11-440D17.6, BTN3A2, GPR35, EGLN1P1, PIGP, MCF2L, RP11-10G15.4, KIF6, ARHGAP28, RPL17P50, INSL6, PABPC1P6,
AKR7L, RP3-340B19.2, GPR152, PSORS1C1, G2E3, RP11-30K9.7, MTND2P12, OR2Y1, OR5J1P, LMO1, TJP1, KREMEN1, CUBNP1, ECD, BEGAIN, FABP5P12, C4BPB, ANOS1, RP11-403I13.10, DNAJB8, MMP10, CFAP53P1, C3orf36, MED6P1, RPL23AP94,
OR56B4, ASS1P9, STARD8, CHST12, RP11-570L14.1, STPG1, OR5D3, CTD-2104P17.1, LRMDA, SLC38A8, ABCA9, JTB, RP11-176H8.1, SH2D6, RP11-189G24.2, RNF217, WHAMMP2, WTIP, ATP4A, ADH1B, KCNV1, RP11-5A11.1, IGHVII-30-43, AC027612.6, IGLVIV-66-1,
AARSD1, ING5, GGPS1, ARF4P3, RP11-606M12.1, AC010878.3, ERBB4, RP11-72M10.8, TCF7, SLIT3, FOXI2, SLC35E3, OR5AK2, RP11-193H5.7, HMGCL, SAG, RP11-536C10.3, LPAL2, APOBEC3D, PDE6C, RP11-301G19.2, PGBD5, SLC17A2, FILIP1L, MBTPS2,
CEACAM18, CACNG8, RP11-347C12.8, GSDMA, SGCG, ACBD7, CPN2, PACRG, CMC2, RP11-613G13.1, EIF4A2P5, C8orf34, TMEM200C, BMS1P17, SCRG1, RP11-275N1.3, TSPYL3, NAGPA, TNPO1P3, ETFBKMT, VENTX, ASS1P1, DIAPH2, OR10P1, SLC34A2,
NLRP4, RP11-395I6.1, LZTS1, AC074019.2, ZNF554, SNX20, HSD17B2, IL10, SYT17, RP11-366M4.19, TNFSF11, IFNA4, AC008984.5, MARK2P11, FAM228B, UGT8, BCAS1, LDHBP1, SYTL2, INSR, C6orf132, SLC30A4, KRT8P23, POU3F1, AACS,
IDNK, RP11-153I24.5, RP11-427E4.1, NBPF15, DEFB106A, AC092570.4, C2orf92, MED9, PATE4, KCNH6, PABPC1P13, TRIM72, CYB5R2, RP5-1000K24.2, SPATA46, GGT3P, KIAA2012, TRIM48, OR10G9, RBFA, RP11-1021O19.2, SYP, PRR20A, PRR20B, PRR20D,
PRR20E, OR7H1P, ZNF519, CTD-2547L16.3, SPO11, AC007322.1, PPP5D1P, INTS2, CCDC90B, AK3P4, GUCY2EP, TMTC1, RP11-111M22.2, ASPA, DGKG, CFAP68, CDH7, GALNT8, PYHIN1, RPS2P6, HNRNPA1P40, RP6-166C19.14, RIMS2, LARGE1, RP11-428P16.3,
SLC36A2, BICRA, ZFR2, CDC20B, TMEM266, FEZ1, ZBTB8B, KCNJ6, CTC-281F24.3, ABCC9, ZNF500, BNIP3P37, CALHM5, RGSL1, MAGI2, TM4SF4, PPARGC1A, MALL, ARIH2P1, INMT, C4orf36, CNDP1, TSPAN19, CYP2S1, SERBP1P6
